# Adenocarcinoma Of Esophagus

Organism: Homo sapiens
Source: DisGeNET, all sources
Class: Neoplastic Process

Score 0.3 or more (14):
BARX1 CRTC1 CDKN2A PTGS2 TP53 PIK3CA SMAD4 TLR4 ARID1A NELL1 FOXP1 DOCK2 ELMO1 SPART

Score 0.1 to 0.3 (22):
- PTGS1 (prostaglandin-endoperoxide synthase 1)
- BECN1 (beclin 1)
- SOD2 (superoxide dismutase 2)
- CFTR (CF transmembrane conductance regulator)
- TMOD1 (tropomodulin 1)
- ALDH1A2 (aldehyde dehydrogenase 1 family member A2)
- TPPP (tubulin polymerization promoting protein)
- GDF7 (growth differentiation factor 7)
- KHDRBS2 (KH RNA binding domain containing, signal transduction associated 2)
- APOB (apolipoprotein B)
- EGFR (epidermal growth factor receptor)
- ERBB2 (erb-b2 receptor tyrosine kinase 2)
- MET (MET proto-oncogene, receptor tyrosine kinase)
- MSRA (methionine sulfoxide reductase A)
- MT-CO2 (mitochondrially encoded cytochrome c oxidase II)
- CEP72 (centrosomal protein 72)
- MEG8 (maternally expressed 8, small nucleolar RNA host gene)
- NOX5 (NADPH oxidase 5)
- OR5V1 (olfactory receptor family 5 subfamily V member 1)
- OR12D3 (olfactory receptor family 12 subfamily D member 3)
- ASZ1 (ankyrin repeat, SAM and basic leucine zipper domain containing 1)
- MTCO2P12 (MT-CO2 pseudogene 12)

Score below 0.1, mostly text-mined (432):
VEGFA, H3P10, CCND1, EPCAM, CD274, CDX2, EGF, AXL, DECR1, FGF2, MT-CO1, SMUG1, ERCC2, LEP, MDM2, MYC, STAT3, TNF, VDR, NR1H4, AFAP1-AS1, FAS, AR, CDK9, CTNNB1,
FGF13, FOXF1, GSTT1, IGF1, IGF1R, CCN1, MMP1, MMP2, MTHFR, MUC1, PIK3CB, TYMS, XRCC1, SLCO6A1, GPBAR1, GSTK1, MIR203A, MIR21, ACTB, PARP1, ADRB2, APC, XIAP, BCL2, CALCR,
CALR, RUNX3, CDK4, CRP, CYLD, NQO1, EIF4E, ERBB3, ERCC1, ETV1, FGF1, FHIT, FKBP5, FOXM1, FLT1, FN1, GLI1, GSTP1, HSPB1, HSPB2, IGFBP2, IGFBP3, IL6, CXCL8, IL18,
KRAS, STMN1, MGMT, MMP9, MMP12, MUC5AC, PIK3CD, PIK3CG, PLK1, MAPK1, PTEN, RPS6KB1, SFRP1, SLC6A8, SOX2, SPP1, TGFB1, TIMP3, TLR2, COLQ, HSPB3, ADIPOQ, PTGES, TUBB3, NOC2L,
BFAR, MAGEB6, HNF1A-AS1, MIR145, MIR148A, MIR205, MIR223, MIR31, MIR17HG, MIR330, NAT2, ABL1, AGTR1, ALB, AMPD1, ANXA1, BIRC3, APOBEC1, APRT, FASLG, ARF6, RND3, STS, ASIP, ASPA,
ASS1, ATP12A, ATP4A, ATR, BCL3, BMI1, BMP4, BRAF, KLF5, C3, CASP7, CASP8, CASP9, CAV1, CCK, MS4A1, CD40, CD151, CDK1, CDC25B, CDH1, CDH13, CDH17, CDK8, CDKN1A,
CEACAM5, CEACAM3, CEACAM7, CMA1, CREBBP, CRYZ, MAPK14, CTAG1B, CTSB, CTSD, CTSE, CYP1A1, CYP19A1, CD55, AKR1C2, DNMT1, ATN1, TYMP, S1PR1, MEGF8, EIF4A2, EIF4G1, ELANE, EMX2, ENG,
EPHB2, EPHX1, ERCC4, ESR1, ETV4, F2R, FASN, FKBP4, FRA7G, MTOR, FRZB, FTH1, GAST, GATA4, GATA6, GPX7, GSTM1, H2AX, HGD, HGF, HLA-A, HLA-C, HMGB1, HSPA4, TNC,
ICAM1, IFI27, IFNG, IGFBP7, IL1B, IL17A, ITGA6, IRF1, ITGA3, JAK2, KCNH2, KDR, KRT7, KRT13, LGALS9, LIG4, LTA, MXD1, MAGEA4, MAGEA6, MAX, MCL1, MFAP1, MMP3, MMP7,
MMP11, MMP14, MPG, MSX1, MTAP, MTR, MUC2, MUC4, MYO9B, NFKB1, NQO2, NOS3, ODC1, OXTR, PCNA, PDCD1, PDGFRA, PDGFRB, SERPINF1, PGR, PIGA, PITX1, PKP1, PLA2G1B, PLA2G4A,
POLD1, PPARG, PRKCZ, MAP2K6, PSG2, PSMD9, PTGER2, PTGER4, PVT1, RAC1, RARA, RBM3, OPN1LW, RFC3, RNU1-4, RRAD, SERPINB3, SERPINB4, CCL3, CCL4, CCL5, CXCL11, SELENOP, SKI, SLC2A1,
SMTN, SLC16A1, SNAI2, SMARCA2, SOX4, SOX9, SPARC, SRY, AURKA, TAC1, MAP3K7, TBX5, HNF1A, TCOF1, TFF1, TGFBI, TIMP1, TLR3, TP73, NR2C2, TSC2, SLC35A2, UGT1A, UGT2B17, UGT8,
NR1H2, VIM, XPC, XRCC3, YWHAZ, CXCR4, HMGA2, TNFSF10, TNFRSF10A, PROM1, DLEU2, ARHGEF7, SELENBP1, CLDN2, SLC16A4, SLC16A3, DCLK1, MAPKAPK2, S1PR2, ATG5, ROCK2, GDF15, AKAP12, SCO2, ABCC5,
AKR1A1, SPAG11B, YAP1, ZNRD2, AGR2, OLFM4, TXNIP, DCTN6, BTG3, RAB40B, UBE2C, TRIM31, NUDT6, ANXA10, KLF12, DKK1, PADI4, AMACR, EPC2, RNU6-1, RNU1-1, DKK3, HPGDS, MCAT, MCTS1,
UHRF1, RMC1, A1CF, F11R, FOXP3, ASCC1, TMED7, ADIPOR1, PLCE1, GOLM1, TNFRSF12A, CRNKL1, VTA1, PTRH2, GHRL, KRT20, BCAS3, RBM38, HIF1AN, PAG1, SLC12A9, AKR1B10, PCBP4, AICDA, CIP2A,
UBL5, AFAP1, VSIR, ADIPOR2, MUS81, EPC1, PDCD1LG2, MAP1LC3B, VMP1, ARHGAP24, LINC00208, ROPN1L, REG4, TSPAN18, MTDH, SLC52A3, CYGB, CTHRC1, MUCL1, LIN54, GATA5, VSIG10L, PLB1, HTR3C, CTAG1A,
ASPM, TICAM2, RBM43, MIRLET7C, MIR106A, MIR130A, MIR143, MIR16-2, MIR17, MIR187, MIR192, MIR196A1, MIR200A, MIR215, MIR224, MIR25, MIR30E, MIR135B, MIR331, MIR375, MIR193B, SPAG11A, MIR421, MUC5B, POTEF,
CD24, TRAP, TMED7-TICAM2, COMMD3-BMI1, RNVU1-4, H3P23, H3P40

UMLS: C0279628
